Organism: Homo sapiens
Source: Enrichr library CCLE Proteomics 2020
Set type: proteins with high abundance in a cell line or tissue by mass spectrometry
Resource: https://portals.broadinstitute.org/ccle

Genes (955):
ABI2, ABI3, ABRAXAS1, ABTB2, ACIN1, ACTL6A, ADA2, ADGRL1, ADH6, ADPRS, AHDC1, AK1, AKAP8L, AKR1A1, ALPL, AMER2, AMN1, ANGEL2, ANKEF1, ANKHD1, ANKRD11, ANKRD26, ANP32A, ANP32E, APBA2,
ARHGAP23, ARID1A, ARID4B, ARL3, ARMC6, ARPIN, ARPP21, ARX, AS3MT, ASAP3, ASF1A, ASF1B, ASH2L, ASNSD1, ASXL3, ATF5, ATF7, ATF7IP, ATN1, ATXN3, ATXN7L1, ATXN7L3B, AXIN1, B9D1, B9D2,
BABAM1, BACC1, BANP, BAP18, BCAT1, BCL11B, BCL7A, BCL7B, BEND5, BHLHE22, BOD1, BOLA1, BRAP, BRD3, BRD7, BRD8, BRK1, BRMS1L, BUB1, BUB1B, BUB3, BUD13, C19orf12, C19orf44, C1QL1,
C2orf69, C2orf76, C3orf52, C5orf24, C9orf40, C9orf78, CADPS2, CALCOCO1, CALM2, CAMKK2, CAMSAP1, CAPRIN1, CARHSP1, CASTOR2, CBX5, CBX8, CCDC117, CCDC32, CCDC8, CCDC85C, CCDC88C, CCDC92, CCND1, CCND2, CCT5,
CD248, CD2BP2, CD99, CDC25C, CDC34, CDC37L1, CDH12, CDH8, CDK1, CDK11A, CDK2AP1, CDK4, CDK5RAP2, CDKN2A, CDON, CELSR3, CENPF, CENPH, CENPT, CEP192, CEP295, CEP83, CEP85, CEP97, CES1,
CETN2, CFAP36, CFDP1, CHAF1A, CHAMP1, CHD3, CHN2, CHRAC1, CHRDL2, CHTF18, CHURC1-FNTB, CITED2, CIZ1, CKB, CKS2, CLCN4, CLNS1A, CLSPN, CLSTN2, CMTM5, CNOT3, CNOT4, CNOT8, COA4, COL5A3,
CPEB2, CPSF6, CRABP1, CRCP, CRIP2, CRMP1, CRYZL1, CSRP1, CTBP1, CTDSP2, CTNNBIP1, CUEDC1, CUEDC2, CWC27, CYP4F22, CYRIA, CZIB, DAB1, DAXX, DAZAP2, DBN1, DBNDD1, DCAF16, DCAF7, DCC,
DCHS1, DCTN4, DCTN6, DDA1, DFFA, DISP1, DIXDC1, DLG2, DLGAP5, DLX3, DNAAF10, DNAH6, DNAH9, DNAJC12, DNAJC30, DNAJC8, DNAL4, DPF1, DPF2, DPF3, DPH2, DPH6, DPH7, DPY30, DPYSL2,
DPYSL4, DPYSL5, DR1, DSN1, DTL, DTNBP1, DTX3, DUSP9, DVL1, DVL2, DYNC2I1, DYNC2I2, DYNC2LI1, DYNLT1, E2F2, E2F3, E2F5, E2F6, E4F1, EAPP, EEF1D, EGFL7, EHMT1, EHMT2, EIF2B3,
EIF3F, EIF4EBP2, ELAVL4, ELK3, ELOC, ELP5, EMD, EMILIN3, EMSY, ENG, ENO2, ENPEP, ENPP3, ENTR1, ENY2, EP400P1, EPB41, EPHA4, ERF, ERI3, ETAA1, EXOSC4, EZH2, FAAP100, FAAP20,
FABP3, FAF1, FAM114A2, FAM135A, FAM161A, FAM168A, FAM171A2, FAM193A, FAM221A, FAM50A, FAM89A, FAT4, FBXO44, FBXW8, FCGRT, FGFR3, FH, FHL3, FIGN, FIGNL1, FKBP14, FKBP3, FKBP4, FLJ22184, FLRT2,
FNBP1, FNBP4, FNDC1, FOXP1, FOXP2, FOXP4, FREM1, FRS2, FSBP, FSCN1, FUBP3, FXR2, G3BP1, G3BP2, GABPA, GABPB2, GALT, GAS1, GATAD2B, GCHFR, GET3, GFRA2, GGPS1, GID8, GIGYF1,
GINS4, GMEB1, GMNN, GMPS, GON4L, GON7, GORAB, GPALPP1, GPBP1L1, GPD1, GPSM1, GPSM2, GPX7, GRK5, GRWD1, GTF2E1, GTF2F1, GTF2F2, GTF2IRD1, GTF3C6, GYG2, HACE1, HAUS1, HAUS7, HBB,
HDAC1, HDAC2, HDGFL2, HEPHL1, HES1, HIKESHI, HIPK1, HMBOX1, HMCN1, HMG20B, HMGXB4, HNRNPA1, HNRNPC, HNRNPH1, HNRNPK, HOOK1, HOXC11, HOXC12, HOXD13, HPF1, HPS1, HPX, HSPA14, HSPA4, HSPH1,
HTATSF1, HYPK, ID3, ID4, IFT22, IFT27, IFT43, IFT74, IGDCC4, IGF2BP1, IK, IL27RA, IL2RG, ING3, ING4, INIP, INTS14, IPMK, IPPK, IQSEC2, IRS2, ISL2, ISY1, ISYNA1, ITFG2,
ITGB3BP, ITM2A, ITPK1, IVNS1ABP, IWS1, KANSL1, KANSL2, KATNB1, KCNB1, KDM1A, KDM4A, KDR, KDSR, KIAA0586, KIAA1328, KIF2C, KLC4, KLHDC3, KLHL21, KMO, KMT2D, KNL1, KNSTRN, KRABD3, KRI1,
L1TD1, L3MBTL3, LENG9, LEO1, LIMS2, LIN28B, LIN52, LIN9, LIPT2, LIX1L, LMO3, LRP6, LRRC20, LRRC47, LRSAM1, LSAMP, LSM2, LSM3, LTA4H, LTO1, LTV1, LUC7L, LY96, LYPLA2, LZIC,
MAB21L1, MACROH2A2, MAD1L1, MAD2L2, MAF1, MAGI1, MAGOHB, MAML1, MAP3K6, MAPT, MARCKSL1, MASP2, MBD3, MBD6, MBIP, MBNL3, MEA1, MED11, MED21, MED22, MED30, MED6, MED8, MEPCE, METTL3,
MEX3A, MEX3D, MFAP1, MGMT, MIER1, MIPOL1, MLLT11, MLLT3, MLST8, MND1, MNT, MPDZ, MPHOSPH6, MPND, MRI1, MTHFD1, MTR, MUCL3, MVB12B, MYBL2, MYC, MYEF2, MYH1, MYOM2, MYSM1,
N4BP2, NAA10, NAA30, NAB2, NACA, NACAD, NAP1L1, NAP1L4, NAPSA, NASP, NCAM2, NCAPH, NCAPH2, NCBP3, NCOA2, NCS1, NEGR1, NEK2, NELFE, NELL2, NFATC4, NFIA, NFKBIA, NFYA, NFYB,
NFYC, NGRN, NINL, NKX2-1, NLGN2, NLGN4X, NME4, NMRAL1, NOPCHAP1, NOSIP, NOTCH1, NOTCH3, NOVA1, NPL, NPTXR, NR2C1, NRF1, NSL1, NSMCE4A, NTAQ1, NTMT1, NTRK2, NUCKS1, NUDC, NUDCD3,
NUDT1, NUDT10, NUDT11, NUDT14, NUDT15, NUDT2, NUDT3, NUDT4, NUP37, NUP50, NUP54, NUP62, NUP88, NXT1, OBI1, ODF2, OGFOD1, OLFML3, OSCP1, OTUD1, OTUD3, OTX2, PABIR2, PAF1, PAFAH1B2,
PAFAH1B3, PAGR1, PAIP2, PALM3, PAMR1, PAPSS1, PARK7, PAX7, PAX9, PBDC1, PCBP2, PCDHB10, PCDHGA10, PCF11, PCGF3, PCMTD2, PCNA, PCSK2, PDCL, PDE4DIP, PDE8B, PEX19, PFAS, PFN2, PHACTR4,
PHAX, PHC1, PHC2, PHF14, PHF21A, PHF23, PHF6, PHGDH, PHOSPHO1, PHPT1, PHYHIPL, PIDD1, PIH1D1, PITHD1, PIWIL1, PKP1, PLPP6, PMF1-BGLAP, PNMA1, PNMA5, POLA2, POLD2, POLE2, POLE3, POLE4,
POLH, POLR1C, POLR2G, POLR2H, POLR3D, POLR3H, POMK, POT1, POU3F1, POU3F2, POU3F3, PPHLN1, PPIH, PPIL4, PPM1E, PPP1R1A, PPP1R1B, PPP1R8, PPP2CA, PPP2R1A, PPP2R2A, PPP2R2B, PPP2R3C, PPP4R2, PPP4R4,
PQBP1, PRDX2, PRKCB, PRKG2, PRKRIP1, PRMT6, PROSER3, PRPF4, PRR14L, PRR3, PRRC2B, PRRX2, PRXL2B, PRXL2C, PSMA1, PSMA2, PSMA5, PSMA6, PSMB6, PSMB7, PSMC3IP, PSMD9, PSPC1, PTBP2, PTK2,
PTMA, PTMS, PTPRS, PUDP, PUM1, PWP1, QTRT1, R3HDM2, RAB28, RABEPK, RABGAP1, RABL6, RAC3, RAD51AP1, RAN, RANBP3, RAP1GAP, RASA4, RAVER2, RBBP4, RBFOX2, RBM10, RBM11, RBM33, RBM5,
RBM6, RBM8A, RBP1, RC3H2, RCOR1, REPS1, RERE, RFESD, RFXANK, RGS12, RIMS3, RLIG1, RMI1, RNF10, RNF138, RNF146, RNF2, RNF214, RNF216, RNF34, RNF7, RPA2, RPA3, RPAIN, RPAP3,
RPGRIP1L, RPLP1, RPLP2, RPRD2, RPSA, RSBN1L, RSF1, RTF1, RTN4R, RTN4RL2, RUNX3, RUVBL1, S100PBP, SACK1E, SAFB, SAFB2, SALL2, SAMD1, SAP130, SAP30, SAP30BP, SCAF11, SCNM1, SCRIB, SCRN1,
SDE2, SECISBP2, SEMA5B, SEPTIN5, SET, SETD1B, SETMAR, SF3A1, SF3A3, SF3B5, SFSWAP, SGF29, SIRT1, SKA1, SKA3, SKP1, SLAIN1, SLC9A3, SMAD4, SMARCB1, SMARCC1, SMARCD1, SMARCD3, SNAPC2, SNAPC5,
SNRNP40, SNRNP70, SNRPD2, SNRPF, SNUPN, SORD, SOX1, SOX3, SOX6, SP1, SPAG5, SPAG7, SPART, SPATA33, SPC24, SPEN, SPIN1, SPINK1, SPOUT1, SPTBN2, SREBF2, SRR, SRRT, SRSF12, SRSF9,
SS18L2, SSBP3, SSH1, SSNA1, SSU72, SSX2IP, ST13, STAU2, STMN1, STMN2, STRAP, STXBP4, SUFU, SUGCT, SUGP1, SUGT1, SUMO1, SVBP, SYCP1, TADA2B, TADA3, TAF5L, TAGLN3, TARBP2, TARDBP,
TATDN2, TATDN3, TBKBP1, TCEA3, TCEAL5, TCF3, TDRD3, TES, TFCP2, TFDP1, TFPT, TGFB3, TGIF1, TGIF2, TGS1, THOC6, THOC7, THYN1, TIMELESS, TIPIN, TLE3, TLE5, TMEM200A, TMPO, TNRC18,
TNRC6A, TOM1L1, TONSL, TOX2, TP53, TP73, TPR, TRAPPC2L, TRIM33, TRMT112, TRMT5, TSEN15, TSEN34, TSLIG1, TTC4, TUB, TUBA1B, TUBAL3, TUBB, TUBB2A, TUBB3, TUBB4A, TUBB4B, TULP3, TUT4,
TYMS, U2AF1, U2AF2, UBE2A, UBE2C, UBE2D2, UBE2E1, UBE2R2, UBE2T, UBL7, UBQLN1, UBQLN3, UBQLN4, UBR7, UBXN7, UCK1, UHRF1, UNC45B, UQCRH, URM1, USP1, USP48, USP5, UTY, VPS37C,
VPS72, WASF1, WASH2P, WASHC2A, WASHC2C, WBP4, WDR70, WDR73, WDR77, WDR87, WDR89, WNK3, WNT5A, WRAP53, WTAP, XPA, YAE1, YBX2, YEATS2, YJU2, YOD1, YTHDF2, YWHAE, YY1AP1, ZBED5,
ZBTB1, ZBTB17, ZBTB40, ZBTB43, ZBTB8A, ZBTB9, ZC3H13, ZC3H4, ZC3H6, ZC3HC1, ZC4H2, ZCRB1, ZEB2, ZFAT, ZFHX3, ZFHX4, ZFP3, ZFP90, ZFTA, ZMAT2, ZNF239, ZNF268, ZNF286B, ZNF3, ZNF335,
ZNF341, ZNF358, ZNF362, ZNF384, ZNF385A, ZNF414, ZNF428, ZNF436, ZNF467, ZNF484, ZNF521, ZNF629, ZNF644, ZNF658, ZNF667, ZNF670, ZNF691, ZNF7, ZNF703, ZNF704, ZNF711, ZNF738, ZNF74, ZNF740, ZRANB2,
ZSCAN5A, ZSWIM9, ZWINT, ZXDC, ZZZ3

Gene list: SKES1 BONE TenPx32
